Organism: Danio rerio
Source: Alliance of Genome Resources disease annotations
Evidence codes: IEA electronic annotation

Associated genes (1):
- atp11a (ATPase phospholipid transporting 11A): implicated via orthology, IEA based on ATP11A (Hsa)

Disease: autosomal dominant nonsyndromic deafness 84
An autosomal dominant nonsyndromic deafness characterized by bilateral, progressive sensorineural hearing loss with variable onset and audiogram shape that has material basis in heterozygous mutation in the ATP11A gene on chromosome 13q34.
Identifier: DOID:0070604
Synonyms: autosomal dominant deafness 84; DFNA84; HEARING LOSS, AUTOSOMAL DOMINANT 84
Parent terms: is a autosomal dominant nonsyndromic deafness
